Organism: Homo sapiens
Source: miEAA, miRWalk GO mature

microRNAs (25):
- hsa-miR-193b-3p
- hsa-miR-324-5p
- hsa-miR-30e-3p
- hsa-let-7e-5p
- hsa-miR-335-5p
- hsa-miR-197-3p
- hsa-miR-222-3p
- hsa-miR-30c-5p
- hsa-miR-30b-5p
- hsa-miR-652-3p
- hsa-miR-1914-5p
- hsa-miR-18a-5p
- hsa-miR-30d-5p
- hsa-miR-200b-3p
- hsa-miR-16-5p
- hsa-miR-30c-1-3p
- hsa-miR-484
- hsa-miR-200a-3p
- hsa-miR-92a-3p
- hsa-miR-155-5p
- hsa-miR-17-5p
- hsa-miR-30a-5p
- hsa-miR-26a-5p
- hsa-miR-196a-5p
- hsa-miR-24-3p

microRNA set: GO0031053 primary mirna processing
